PLAT
Homo sapiens, Harmonizome dataset Pathway Commons Protein-Protein Interactions

plasminogen activator, tissue. This gene encodes tissue-type plasminogen activator, a secreted serine protease which converts the proenzyme plasminogen to plasmin, a fibrinolytic enzyme. Tissue-type plasminogen activator is synthesized as a single chain which is cleaved by plasmin to a two chain disulfide linked protein. This enzyme plays a role in cell migration and tissue remodeling. Increased enzymatic activity causes hyperfibrinolysis, which manifests as excessive bleeding; decreased activity leads to hypofibrinolysis which can result in thrombosis or embolism. Alternative splicing of this gene results in multiple transcript variants encoding different isoforms. [provided by RefSeq, Jul 2008] (NCBI Entrez Gene Database, 5327)

Link: http://www.ncbi.nlm.nih.gov/gene/5327
Set type: interacting protein
Association: protein-protein associations from low-throughput or high-throughput protein-protein interaction data
Measurement: association by data aggregation

Genes (34):
SERPINE2, SERPINB2, LRP1B, F2, PDGFD, PLG, S100A10, GRIN1, PDGFC, KLKB1, SPARC, TERF2, CALR, FGA, MAPK3, CLEC3B, SERPINE1, POT1, SERPINI1, FN1, HMGB1, LAMA3, LAMA1, SERPING1, ANXA2,
SERPINA5, MAPK1, LAMA5, LPA, PLAU, LRP1, F10, CKAP4, KRT8
